# Myeloma_cell

Organism: Homo sapiens
Source: Enrichr library Jensen TISSUES
Set type: genes or proteins expressed in a tissue or cell type
Resource: http://tissues.jensenlab.org/

Genes (11):
C1orf35 CXCL11 DCAF8 EIF4E GAB2 IFNAR1 IFNAR2 IL6ST LIN9 NSD2 NUP153
